Gene list: brain endothelium cell line
Species: Homo sapiens
Database: Harmonizome dataset TISSUES Text-mining Tissue Protein Expression Evidence Scores
Set type: tissue
Association: protein-tissue associations from automated text-mining of biomedical literature
Measurement: association by text-mining

Genes (235):
CLDN5, OCLN, TJP1, BEND3, ABCB1, B3GALNT1, TMEM207, ICAM1, VCAM1, ENKUR, CDH5, ST8SIA2, IMP3, STX1A, HAS1, CAV1, ABCC1, ABCA10, RPSA, CTTN, FES, CSDC2, PTK2, MMP9, TJP2,
NR1I3, CCL2, TNF, AKT1, RTKN, HSP90B1, RAC3, RAC1, ABCA6, STX2, VASP, SLC22A5, ABCC4, ABCG2, AGER, ABCA5, DYRK3, SELE, FN1, PLAT, TFRC, BEND5, MMP2, PLB1, CTSA,
FGF2, CLDN12, PLG, CCR5, SEBOX, ABCA8, CYP2U1, SLC2A1, NDRG4, PIN4, SRC, PXN, ARPC2, CXCL12, TAT, MRPS7, GPS2, APOBEC3A, CCL3, ARHGEF2, ABCC3, IL6, SLC25A16, MAP3K10, PAK1,
CD44, MYLK3, MYL11, AIFM1, CCR3, CXCL8, B3GALT4, SLC15A3, CLPB, PTK2B, F11R, VWF, NINJ1, NOS3, APOBEC3B, FGF16, NSL1, SLC22A4, ANGPT1, MYL12B, IDO1, ITGA4, CXCL1, PDE2A, SLC7A6,
CASP3, GPR4, TAP1, MYLK, AQP4, FERMT1, SLC15A4, TOMM40, LAMA4, SLC4A4, SLC22A8, CXCR3, NR1I2, CCL5, SLC1A5, CNR2, CLDN3, ABCA2, TPM4, SDC2, VEGFA, EPHA2, ARHGEF1, MARVELD2, CXCL10,
EGR1, PINK1, ABCC5, DECR1, IL1B, SLC7A5, EZR, FLT4, KRT83, CARD16, SLC38A1, SLC37A4, A4GALT, MCL1, STAT3, TIMP1, SLCO4A1, ARL6IP5, CXCL11, JUN, KDR, ELAVL1, STAT1, CYBA, GCH1,
ACO2, CD47, HTR2A, PRKCA, CLDN16, ALB, PTPRB, SOD2, SLC8A2, ITGA1, ADAM17, NOX1, SLC8A1, SLC25A20, SERPINE1, PDE3B, CXCL2, IFNB1, ERVW-1, ABCA3, ABCC6, VAV2, SLC38A2, WNT3, MAP3K11,
P2RY2, CDC42, GRIN2B, UBE2K, ESAM, SECTM1, CTNNB1, C5AR1, SLC29A1, FRS2, TAPBP, ARG2, ZYX, UGCG, TIMP2, CDH15, NR1H3, FYN, SLC5A7, PKIA, TPI1, SLCO1B1, RXRA, SLC6A2, ABCB4,
ATR, ABCG1, FGFR1, EEA1, ARSH, HBEGF, C1QB, HSPA8, NR1H4, CD4, EPOR, TF, ST3GAL1, FABP5, SULT2A1, ELL, BCAT1, CNMD, CD34, FLT1, STAT6, TNFAIP3, SLC1A1, CLEC4M, NOX4,
THBS1, PDE4A, ICAM3, RPS6KB1, GPC1, ABCA1, PDGFB, LDLR, SLC27A1, ANXA2
